# calcium ion transmembrane transport via high voltage-gated calcium channel

Organism: Homo sapiens
Source: Gene Ontology annotations
Aspect: biological process
Evidence codes: IDA direct assay; IEA electronic annotation; IMP mutant phenotype; ISS sequence or structural similarity

A process in which a calcium ion is transported from one side of a membrane to the other by means of a high voltage-gated calcium channel.

Genes annotated directly (3):
- CACNA1C (calcium voltage-gated channel subunit alpha1 C): involved in, IDA PMID:15454078; IMP PMID:30023270; IMP PMID:30172029; IMP PMID:30513141; 2 more
- CACNA2D1 (calcium voltage-gated channel auxiliary subunit alpha2delta 1): involved in, ISS PMID:25527503
- CACNB3 (calcium voltage-gated channel auxiliary subunit beta 3): involved in, ISS; ISS PMID:25527503

Identifier: GO:0061577
Parent terms: is a calcium ion transmembrane transport
